# geranyl diphosphate biosynthetic process

Organism: Homo sapiens
Source: Gene Ontology annotations
Aspect: biological process
Evidence codes: IEA electronic annotation

The chemical reactions and pathways resulting in the formation of geranyl diphosphate.

Genes annotated directly (2):
- FDPS (farnesyl diphosphate synthase): involved in, IEA
- GGPS1 (geranylgeranyl diphosphate synthase 1): involved in, IEA

Identifier: GO:0033384
Synonyms: geranyl diphosphate anabolism; geranyl diphosphate biosynthesis; geranyl diphosphate formation; geranyl diphosphate synthesis; geranyldiphosphate biosynthetic process
Parent terms: is a phospholipid biosynthetic process; is a terpenoid biosynthetic process; is a geranyl diphosphate metabolic process
